Organism: Homo sapiens
Source: Harmonizome dataset DISEASES Text-mining Gene-Disease Association Evidence Scores
Set type: disease
Association: gene-disease associations from automated text-mining of biomedical literature
Measurement: association by text-mining

Genes (124):
- ANTXR2 (ANTXR cell adhesion molecule 2)
- GIN1 (gypsy retrotransposon integrase 1)
- CCN2 (cellular communication network factor 2)
- MMP1 (matrix metallopeptidase 1)
- TGFB1 (transforming growth factor beta 1)
- TIMP1 (TIMP metallopeptidase inhibitor 1)
- OAZ1 (ornithine decarboxylase antizyme 1)
- SOS1 (SOS Ras/Rac guanine nucleotide exchange factor 1)
- PCNA (proliferating cell nuclear antigen)
- ENO2 (enolase 2)
- FN1 (fibronectin 1)
- CD68 (CD68 molecule)
- IL1B (interleukin 1 beta)
- RIN2 (Ras and Rab interactor 2)
- AGRN (agrin)
- AMELY (amelogenin Y-linked)
- PLG (plasminogen)
- AMELX (amelogenin X-linked)
- CTSL (cathepsin L)
- PDGFB (platelet derived growth factor subunit B)
- SLC71A1 (solute carrier family 71 member 1)
- MMP2 (matrix metallopeptidase 2)
- DNAJC5 (DnaJ heat shock protein family (Hsp40) member C5)
- FGF2 (fibroblast growth factor 2)
- IK (IK cytokine)
- ENAM (enamelin)
- ADGRB1 (adhesion G protein-coupled receptor B1)
- GP2 (glycoprotein 2)
- CYP2C9 (cytochrome P450 family 2 subfamily C member 9)
- CSHL1 (chorionic somatomammotropin hormone like 1)
- CMC1 (C-X9-C motif containing 1)
- FBXO2 (F-box protein 2)
- TNC (tenascin C)
- IL1A (interleukin 1 alpha)
- IL6 (interleukin 6)
- DCN (decorin)
- MMP3 (matrix metallopeptidase 3)
- TSPAN7 (tetraspanin 7)
- ABCC9 (ATP binding cassette subfamily C member 9)
- TNF (tumor necrosis factor)
- CMA1 (chymase 1)
- PLCB1 (phospholipase C beta 1)
- ANTXR1 (ANTXR cell adhesion molecule 1)
- LYZ (lysozyme)
- CTSB (cathepsin B)
- NGFR (nerve growth factor receptor)
- MMP9 (matrix metallopeptidase 9)
- NCAM1 (neural cell adhesion molecule 1)
- MMP10 (matrix metallopeptidase 10)
- SMAD3 (SMAD family member 3)
- BGN (biglycan)
- LOX (lysyl oxidase)
- MMP8 (matrix metallopeptidase 8)
- HRAS (HRas proto-oncogene, GTPase)
- CABIN1 (calcineurin binding protein 1)
- FGF7 (fibroblast growth factor 7)
- CD34 (CD34 molecule)
- ELANE (elastase, neutrophil expressed)
- SMAD7 (SMAD family member 7)
- MPO (myeloperoxidase)
- TGM2 (transglutaminase 2)
- ABCB1 (ATP binding cassette subfamily B member 1)
- SDC4 (syndecan 4)
- NFAT5 (nuclear factor of activated T cells 5)
- DEDD (death effector domain containing)
- CD7 (CD7 molecule)
- THBS2 (thrombospondin 2)
- AR (androgen receptor)
- MED12 (mediator complex subunit 12)
- TIMP2 (TIMP metallopeptidase inhibitor 2)
- FMOD (fibromodulin)
- SERPINB2 (serpin family B member 2)
- COL1A1 (collagen type I alpha 1 chain)
- ALPG (alkaline phosphatase, germ cell)
- ALPP (alkaline phosphatase, placental)
- ALPL (alkaline phosphatase, biomineralization associated)
- TIMP3 (TIMP metallopeptidase inhibitor 3)
- TIMP4 (TIMP metallopeptidase inhibitor 4)
- ACP3 (acid phosphatase 3)
- HAVCR1 (hepatitis A virus cellular receptor 1)
- TGFB2 (transforming growth factor beta 2)
- CD4 (CD4 molecule)
- MMP14 (matrix metallopeptidase 14)
- SLC37A4 (solute carrier family 37 member 4)
- ITGA5 (integrin subunit alpha 5)
- PLCG1 (phospholipase C gamma 1)
- KRT10 (keratin 10)
- CCNB1 (cyclin B1)
- COL1A2 (collagen type I alpha 2 chain)
- TP53 (tumor protein p53)
- IGFBP5 (insulin like growth factor binding protein 5)
- MAP3K5 (mitogen-activated protein kinase kinase kinase 5)
- MMP13 (matrix metallopeptidase 13)
- RTN4R (reticulon 4 receptor)
- SERPINF2 (serpin family F member 2)
- CLEC2A (C-type lectin domain family 2 member A)
- PITX1 (paired like homeodomain 1)
- MIB1 (MIB E3 ubiquitin protein ligase 1)
- S100A9 (S100 calcium binding protein A9)
- HBA1 (hemoglobin subunit alpha 1)
- HBA2 (hemoglobin subunit alpha 2)
- IDUA (alpha-L-iduronidase)
- CILK1 (ciliogenesis associated kinase 1)
- FLCN (folliculin)
- TLR1 (toll like receptor 1)
- SLC17A5 (solute carrier family 17 member 5)
- INHA (inhibin subunit alpha)
- CA1 (carbonic anhydrase 1)
- GFAP (glial fibrillary acidic protein)
- MSLN (mesothelin)
- LAP3 (leucine aminopeptidase 3)
- CD19 (CD19 molecule)
- CTSK (cathepsin K)
- SERPINA1 (serpin family A member 1)
- ODC1 (ornithine decarboxylase 1)
- TNFSF13B (TNF superfamily member 13b)
- F8 (coagulation factor VIII)
- VWF (von Willebrand factor)
- LMNA (lamin A/C)
- SLC2A1 (solute carrier family 2 member 1)
- FUT4 (fucosyltransferase 4)
- GUSB (glucuronidase beta)
- CD33 (CD33 molecule)
- THPO (thrombopoietin)

Set: gingival overgrowth
